GOBP_POSITIVE_REGULATION_OF_DENDRITIC_CELL_CHEMOTAXIS
Mus musculus, MSigDB 2026.2.Mm, GO biological process

positive regulation of dendritic cell chemotaxis

Exact source: GO:2000510

Members (10):
Slamf1, Ccl21b, Calr, C1qbp, Ccl21a, Ccr6, Ccr7, Il12a, Gas6, Spi1
